# GDP-mannose transmembrane transport

Organism: Mus musculus
Source: Gene Ontology annotations
Aspect: biological process
Evidence codes: IBA biological aspect of ancestor

The process in which GDP-mannose is transported across a membrane.

Genes annotated directly (1):
- Gprasp3 (G protein-coupled receptor associated sorting protein family member 3): involved in, IBA

Identifier: GO:1990570
Parent terms: is a purine nucleotide-sugar transmembrane transport
